skeletal muscle fiber development
Macaca mulatta, Gene Ontology annotations

The process whose specific outcome is the progression of the skeletal muscle fiber over time, from its formation to the mature structure. Muscle fibers are formed by the maturation of myotubes. They can be classed as slow, intermediate/fast or fast.

Identifier: GO:0048741
Synonyms: skeletal muscle fibre development; skeletal myofiber development; skeletal myofibre development
Parent terms: is a myotube cell development; part of skeletal muscle tissue development
Child terms with annotated genes: neuromuscular junction development, skeletal muscle fiber (1)
Aspect: biological process
Evidence codes: IBA biological aspect of ancestor; IEA electronic annotation; ISS sequence or structural similarity

Genes annotated directly (4):
- KLHL40 (kelch like family member 40): involved in, IBA; IEA
- MYORG (myogenesis regulating glycosidase): involved in, IEA; IBA
- ACTN1 (actinin alpha 1): involved in, ISS (occurs in skeletal muscle myoblast)
- COL6A1 (collagen type VI alpha 1 chain): involved in, IBA

Genes annotated directly: involved in, IEA (5):
- PLEC (plectin)
- LMOD3 (leiomodin 3)
- ACTA1 (actin alpha 1, skeletal muscle)
- PPP3CB (protein phosphatase 3 catalytic subunit beta)
- RYR1 (ryanodine receptor 1)

Further genes annotated to more specific terms (1):
- CNTNAP1 (contactin associated protein 1)
